euchromatin
Arabidopsis thaliana, Gene Ontology annotations

A dispersed and relatively uncompacted form of chromatin that is in a transcription-competent conformation.

Identifier: GO:0000791
Synonyms: transcriptionally active chromatin
Parent terms: is a chromatin
Aspect: cellular component
Evidence codes: IBA biological aspect of ancestor; IDA direct assay

Genes annotated directly (15):
- HMG (high mobility group): located in, IDA PMID:15546350
- SPT16 (global transcription factor C): located in, IDA PMID:15546350
- AT4G40040 (Histone superfamily protein): located in, IDA PMID:24708891
- AT1G72740 (Homeodomain-like/winged-helix DNA-binding family protein): is active in, IBA | located in, IDA PMID:38566416
- AT5G10980 (Histone superfamily protein): located in, IDA PMID:24708891
- MRE11 (DNA repair and meiosis protein (Mre11)): located in, IDA PMID:18293007
- AT4G40030 (Histone superfamily protein): located in, IDA PMID:24708891
- MMD1 (RING/FYVE/PHD zinc finger superfamily protein): is active in, IBA | located in, IDA PMID:26348709
- AT1G17520 (Homeodomain-like/winged-helix DNA-binding family protein): is active in, IBA | located in, IDA PMID:38566416
- JMJD5 (2-oxoglutarate (2OG) and Fe(II)-dependent oxygenase superfamily protein): located in, IDA PMID:25267112
- ELO3 (radical SAM domain-containing protein / GCN5-related N-acetyltransferase (GNAT) family protein): located in, IDA PMID:20080602
- AGO4 (Argonaute family protein): located in, IDA PMID:16839879
- AT4G15890 (binding protein): located in, IDA PMID:23929493; IDA PMID:27385818
- TFL2 (uncharacterized protein): located in, IDA PMID:16244868
- AT1G51130 (Nse4, component of Smc5/6 DNA repair complex): located in, IDA PMID:31036599

Genes annotated directly: is active in, IBA (7):
AT1G33420, AT1G54230, AT2G01810, MS1, TRB1, TRB2, TRB3
